# SMN complex

Organism: Rattus norvegicus
Source: Gene Ontology annotations
Aspect: cellular component
Evidence codes: IBA biological aspect of ancestor; IEA electronic annotation; ISO sequence orthology; ISS sequence or structural similarity

A protein complex that contains the survival motor neuron (SMN) protein and at least eight additional integral components, including the Gemin2-8 and Unrip proteins; the complex is found in the cytoplasm and in nuclear Gems, and is involved in spliceosomal snRNP assembly in the cytoplasm and in pre-mRNA splicing in the nucleus.

Genes annotated directly (11):
- Gemin5 (gem (nuclear organelle) associated protein 5): part of, IBA; IEA; ISO
- Gemin2 (gem (nuclear organelle) associated protein 2): part of, ISS; IBA; IEA; ISO
- Strap (serine/threonine kinase receptor associated protein): part of, ISS; IBA; IEA; ISO
- Smn1 (survival of motor neuron 1, telomeric): part of, ISS; IBA; ISO
- Gemin6 (gem (nuclear organelle) associated protein 6): part of, IBA; IEA; ISO
- Gemin7 (gem (nuclear organelle) associated protein 7): part of, ISO
- Gemin8 (gem (nuclear organelle) associated protein 8): part of, IEA; ISO
- ENSRNOG00000068876: part of, IEA; IBA
- Fmr1 (fragile X messenger ribonucleoprotein 1): part of, ISO
- Gemin4 (gem (nuclear organelle) associated protein 4): part of, IEA; ISO
- Ddx20 (DEAD-box helicase 20): part of, IBA; IEA; ISO

Identifier: GO:0032797
Synonyms: SMN core complex; survival motor neuron complex
Parent terms: is a Sm-like protein family complex; part of SMN-Sm protein complex
